# Single cell expression cluster 70: Intestinal goblet cells - Mucin production

Organism: Homo sapiens
Source: Human Protein Atlas

Genes (92):
- ACOT7 (acyl-CoA thioesterase 7)
- AGR2 (anterior gradient 2, protein disulphide isomerase family member)
- AMIGO3 (adhesion molecule with Ig like domain 3)
- ANO7 (anoctamin 7)
- ARFIP2 (ARF interacting protein 2)
- ATOH1 (atonal bHLH transcription factor 1)
- AWAT1 (acyl-CoA wax alcohol acyltransferase 1)
- B3GNT6 (UDP-GlcNAc:betaGal beta-1,3-N-acetylglucosaminyltransferase 6)
- B4GALNT2 (beta-1,4-N-acetyl-galactosaminyltransferase 2 (SID blood group))
- BEST2 (bestrophin 2)
- C4orf36 (chromosome 4 open reading frame 36)
- C9orf152 (chromosome 9 open reading frame 152)
- CANT1 (calcium activated nucleotidase 1)
- CAPN5 (calpain 5)
- CAPN9 (calpain 9)
- CBFA2T2 (CBFA2/RUNX1 partner transcriptional co-repressor 2)
- CHRM4 (cholinergic receptor muscarinic 4)
- CLCA1 (chloride channel accessory 1)
- COG2 (component of oligomeric golgi complex 2)
- CRACR2A (calcium release activated channel regulator 2A)
- CRACR2B (calcium release activated channel regulator 2B)
- CREB3L1 (cAMP responsive element binding protein 3 like 1)
- DHX32 (DEAH-box helicase 32 (putative))
- EIF2S3B (eukaryotic translation initiation factor 2 subunit gamma B)
- ELAPOR1 (endosome-lysosome associated apoptosis and autophagy regulator 1)
- ERN2 (endoplasmic reticulum to nucleus signaling 2)
- ESRP1 (epithelial splicing regulatory protein 1)
- FAM177B (family with sequence similarity 177 member B)
- FCGBP (Fc gamma binding protein)
- FER1L6 (fer-1 like family member 6)
- FFAR4 (free fatty acid receptor 4)
- FOXA2 (forkhead box A2)
- FOXA3 (forkhead box A3)
- GALNT12 (polypeptide N-acetylgalactosaminyltransferase 12)
- GALNT5 (polypeptide N-acetylgalactosaminyltransferase 5)
- GALNT8 (polypeptide N-acetylgalactosaminyltransferase 8)
- GFPT1 (glutamine--fructose-6-phosphate transaminase 1)
- GNE (glucosamine (UDP-N-acetyl)-2-epimerase/N-acetylmannosamine kinase)
- GNPNAT1 (glucosamine-phosphate N-acetyltransferase 1)
- GPR153 (G protein-coupled receptor 153)
- GPRIN2 (G protein regulated inducer of neurite outgrowth 2)
- HEPACAM2 (HEPACAM family member 2)
- HES6 (hes family bHLH transcription factor 6)
- HID1 (HID1 domain containing)
- IL17RE (interleukin 17 receptor E)
- ITLN1 (intelectin 1)
- KAZALD1 (Kazal type serine peptidase inhibitor domain 1)
- KCTD14 (potassium channel tetramerization domain containing 14)
- KLF4 (KLF transcription factor 4)
- KLK15 (kallikrein related peptidase 15)
- KREMEN2 (kringle containing transmembrane protein 2)
- KRTAP4-1 (keratin associated protein 4-1)
- LIN37 (lin-37 DREAM MuvB core complex component)
- LRRC26 (leucine rich repeat containing 26)
- LRRC31 (leucine rich repeat containing 31)
- MIA3 (MIA SH3 domain ER export factor 3)
- MUC2 (mucin 2, oligomeric mucus/gel-forming)
- NEURL1 (neuralized E3 ubiquitin protein ligase 1)
- NHEJ1 (non-homologous end joining factor 1)
- NPIPB15 (nuclear pore complex interacting protein family member B15)
- P2RY4 (pyrimidinergic receptor P2Y4)
- PRIMPOL (primase and DNA directed polymerase)
- PTPRF (protein tyrosine phosphatase receptor type F)
- REP15 (RAB15 effector protein)
- RETNLB (resistin like beta)
- RNASE4 (ribonuclease A family member 4)
- RNF103-CHMP3 (RNF103-CHMP3 readthrough)
- SACK1E (scaffolding CK1 anchoring protein E)
- SGSM3 (small G protein signaling modulator 3)
- SHPK (sedoheptulokinase)
- SLC12A8 (solute carrier family 12 member 8)
- SLC2A10 (solute carrier family 2 member 10)
- SLC35A1 (solute carrier family 35 member A1)
- SMIM14 (small integral membrane protein 14)
- SMIM33 (small integral membrane protein 33)
- SPDEF (SAM pointed domain containing ETS transcription factor)
- SPDYE9 (speedy/RINGO cell cycle regulator family member E9)
- SPINK4 (serine peptidase inhibitor Kazal type 4)
- SRMS (src-related kinase lacking C-terminal regulatory tyrosine and N-terminal myristylation sites)
- ST6GALNAC1 (ST6 N-acetylgalactosaminide alpha-2,6-sialyltransferase 1)
- STX19 (syntaxin 19)
- TBX10 (T-box transcription factor 10)
- TFF3 (trefoil factor 3)
- TLL2 (tolloid like 2)
- TM9SF3 (transmembrane 9 superfamily member 3)
- TMPRSS7 (transmembrane serine protease 7)
- TPSG1 (tryptase gamma 1)
- TRPT1 (tRNA phosphotransferase 1)
- TSPAN13 (tetraspanin 13)
- VANGL2 (VANGL planar cell polarity protein 2)
- ZG16 (zymogen granule protein 16)
- ZNF598 (zinc finger protein 598, E3 ubiquitin ligase)
